# retinitis pigmentosa

Organism: Mus musculus
Source: Alliance of Genome Resources disease annotations
Evidence codes: IEA electronic annotation; TAS traceable author statement

A retinal degeneration characterized by the gradual deterioration of the photoreceptors or the retinal pigment epithelium of the retina leading to progressive sight loss.

Associated genes (73):
- Prpf8 (pre-mRNA processing factor 8): implicated via orthology, IEA based on PRPF8 (Hsa), prp-8 (Cel)
- Mfrp (membrane frizzled-related protein): implicated via orthology, IEA based on MFRP (Hsa)
- Mfsd8 (major facilitator superfamily domain containing 8): implicated via orthology, IEA based on MFSD8 (Hsa)
- Dact2 (dishevelled-binding antagonist of beta-catenin 2): implicated via orthology, IEA based on dact2 (Dre)
- Aifm1 (apoptosis-inducing factor, mitochondrion-associated 1): marker via orthology, IEA based on Aifm1 (Rno)
- Clrn1 (clarin 1): implicated via orthology, IEA based on Clrn1 (Rno)
- Abca4 (ATP-binding cassette, sub-family A member 4): implicated via orthology, IEA based on ABCA4 (Hsa)
- Kl (klotho): marker via orthology, IEA based on Kl (Rno)
- Hk1 (hexokinase 1): implicated via orthology, IEA based on HK1 (Hsa)
- Wdr19 (WD repeat domain 19): implicated via orthology, IEA based on WDR19 (Hsa)
- Fsd1l (fibronectin type III and SPRY domain containing 1-like): implicated via orthology, IEA based on FSD1L (Hsa)
- Lrat (lecithin-retinol acyltransferase (phosphatidylcholine-retinol-O-acyltransferase)): implicated via orthology, IEA based on LRAT (Hsa)
- Cnga1 (cyclic nucleotide gated channel alpha 1): implicated via orthology, IEA based on CNGA1 (Hsa)
- Med12 (mediator complex subunit 12): implicated via orthology, IEA based on MED12 (Hsa)
- Ush2a (usherin): implicated via orthology, IEA based on ush2a (Dre); IEA based on USH2A (Hsa)
- Prpf4 (pre-mRNA processing factor 4): implicated via orthology, IEA based on prpf4 (Dre)
- Serpinf1 (serine (or cysteine) peptidase inhibitor, clade F, member 1): implicated via orthology, IEA based on SERPINF1 (Hsa)
- Prps1l3 (phosphoribosyl pyrophosphate synthetase 1-like 3): implicated via orthology, IEA based on PRPS1 (Hsa)
- Crb1 (crumbs family member 1, photoreceptor morphogenesis associated): implicated via orthology, IEA based on CRB1 (Hsa); IEA based on CRB1 (Hsa), crb (Dme)
- Cep250 (centrosomal protein 250): implicated, TAS (Cep250<tm1Jzb>) PMID:30998843
- Mt2 (metallothionein 2): marker via orthology, IEA based on Mt2 (Rno)
- Crb2 (crumbs family member 2): implicated, TAS (Crb2<tm1.1Wij>) PMID:24493795; TAS (Crb2<tm1.1Wij>) PMID:23001562 | implicated via orthology, IEA based on crb (Dme)
- Ngf (nerve growth factor): marker via orthology, IEA based on Ngf (Rno)
- Fgfr2 (fibroblast growth factor receptor 2): implicated via orthology, IEA based on Fgfr2 (Rno)
- Prps1 (phosphoribosyl pyrophosphate synthetase 1): implicated via orthology, IEA based on PRPS1 (Hsa)
- Tmem67 (transmembrane protein 67): implicated via orthology, IEA based on TMEM67 (Hsa)
- Poc5 (POC5 centriolar protein): implicated via orthology, IEA based on poc5 (Dre)
- Hgf (hepatocyte growth factor): marker via orthology, IEA based on HGF (Hsa)
- Ofd1 (OFD1, centriole and centriolar satellite protein): implicated via orthology, IEA based on OFD1 (Hsa)
- Cwc27 (CWC27 spliceosome-associated protein): implicated, TAS (Cwc27<em1Bay>) PMID:28285769 | implicated via orthology, IEA based on CWC27 (Hsa)
- Cat (catalase): implicated via orthology, IEA based on CAT (Hsa)
- Cfap418 (cilia and flagella associated protein 418): implicated, TAS (Cfap418<em3Jyang>) PMID:29440555
- Adgrv1 (adhesion G protein-coupled receptor V1): implicated via orthology, IEA based on adgrv1 (Dre)
- Rpgrip1 (retinitis pigmentosa GTPase regulator interacting protein 1): implicated via orthology, IEA based on RPGRIP1 (Hsa), rpgrip1 (Dre)
- Ca4 (carbonic anhydrase 4): implicated via orthology, IEA based on CA4 (Hsa)
- Bcan (brevican): marker via orthology, IEA based on BCAN (Hsa)
- Gucy2e (guanylate cyclase 2e): implicated via orthology, IEA based on GUCY2D (Hsa)
- Rpe65 (retinal pigment epithelium 65): implicated via orthology, IEA based on RPE65 (Hsa)
- Sod1 (superoxide dismutase 1, soluble): implicated via orthology, IEA based on SOD1 (Hsa)
- Slc6a6 (solute carrier family 6 (neurotransmitter transporter, taurine), member 6): implicated, TAS (Slc6a6<tm1Dhau>) PMID:11772953
- Cerkl (ceramide kinase-like): implicated via orthology, IEA based on cerkl (Dre); IEA based on CERKL (Hsa)
- Snrnp200 (small nuclear ribonucleoprotein 200 (U5)): implicated via orthology, IEA based on BRR2 (Sce), SNRNP200 (Hsa)
- Pde6a (phosphodiesterase 6A, cGMP-specific, rod, alpha): implicated, TAS (Pde6a<nmf363>) PMID:18849587; TAS (Pde6a<nmf282>) PMID:18849587 | implicated via orthology, IEA based on pde6a (Dre)
- Cntf (ciliary neurotrophic factor): marker via orthology, IEA based on Cntf (Rno)
- Opn4 (opsin 4 (melanopsin)): implicated via orthology, IEA based on ninaE (Dme)
- Aipl1 (aryl hydrocarbon receptor-interacting protein-like 1): implicated via orthology, IEA based on AIPL1 (Hsa)
- Rho (rhodopsin): implicated via orthology, IEA based on RHO (Hsa), rho (Dre)
- Tulp1 (TUB like protein 1): implicated via orthology, IEA based on TULP1 (Hsa)
- C1qtnf5 (C1q and tumor necrosis factor related protein 5): implicated via orthology, IEA based on MFRP (Hsa)
- Prpf3 (pre-mRNA processing factor 3): implicated via orthology, IEA based on PRPF3 (Hsa)
- Prph2 (peripherin 2): implicated via orthology, IEA based on PRPH2 (Hsa)
- Fscn2 (fascin actin-bundling protein 2): implicated via orthology, IEA based on FSCN2 (Hsa)
- Fdxr (ferredoxin reductase): implicated via orthology, IEA based on ARH1 (Sce)
- Rp2 (retinitis pigmentosa 2 homolog): implicated via orthology, IEA based on RP2 (Hsa)
- Grin2b (glutamate receptor, ionotropic, NMDA2B (epsilon 2)): marker via orthology, IEA based on Grin2b (Rno)
- Dhx38 (DEAH-box helicase 38): implicated via orthology, IEA based on PRP16 (Sce)
- Prpf31 (pre-mRNA processing factor 31): implicated via orthology, IEA based on PRP31 (Sce), Prp31 (Dme), prpf31 (Dre)
- Pde6g (phosphodiesterase 6G, cGMP-specific, rod, gamma): implicated, TAS (Pde6g<tm1Goff>) PMID:8638127
- Trnt1 (tRNA nucleotidyl transferase, CCA-adding, 1): implicated via orthology, IEA based on TRNT1 (Hsa)
- Ift27 (intraflagellar transport 27): implicated via orthology, IEA based on ift27 (Dre)
- Impdh1 (inosine monophosphate dehydrogenase 1): implicated via orthology, IEA based on IMPDH1 (Hsa)
- Rlbp1 (retinaldehyde binding protein 1): implicated via orthology, IEA based on RLBP1 (Hsa), rlbp1a (Dre)
- Pten (phosphatase and tensin homolog): marker via orthology, IEA based on Pten (Rno)
- Rpgr (retinitis pigmentosa GTPase regulator): implicated via orthology, IEA based on RPGR (Hsa)
- Agtpbp1 (ATP/GTP binding protein 1): implicated, TAS (Agtpbp1<pcd>) PMID:21824473
- Ccdc66 (coiled-coil domain containing 66): implicated, TAS (Ccdc66<Gt(E021F10)Wrst>) PMID:21680557
- Pde6b (phosphodiesterase 6B, cGMP, rod receptor, beta polypeptide): implicated, TAS (Pde6b<rd10>) PMID:17267005 | implicated via orthology, IEA based on Pde6b (Rno)
- Nrl (neural retina leucine zipper gene): implicated via orthology, IEA based on NRL (Hsa)
- Rgr (retinal G protein coupled receptor): implicated via orthology, IEA based on RGR (Hsa)
- Vegfa (vascular endothelial growth factor A): marker via orthology, IEA based on VEGFA (Hsa)
- Epg5 (ectopic P-granules 5 autophagy tethering factor): implicated, TAS (Epg5<tm1Ygz>) PMID:27715390
- Edn1 (endothelin 1): marker via orthology, IEA based on EDN1 (Hsa)
- Cngb1 (cyclic nucleotide gated channel beta 1): implicated, TAS (Cngb1<tm1Sjpi>) PMID:19339551; TAS (Cngb1<tm1.1Biel>) PMID:15634774 | implicated via orthology, IEA based on CNGB1 (Hsa)

Further genes annotated to more specific terms (90):
Arl2bp, Bbs2, Rp1, Cfap20, Topors, Zfp513, Tbc1d32, Myo7a, Rbp3, Ift43, Clcc1, Nphp4, Rp1l1, Hars1, Guca1b, Dhdds, Idh3b, Zfp408, Iqcb1, Tfam, Kif3b, Arhgef18, Impg1, Pomgnt1, Nr2e3,
Idh3g, Rp9, Mertk, Klc4, rd22, Slc4a7, Arl6, Pcyt1a, Slc7a14, rd24, Ift172, Poc1b, Hkdc1, Crx, Sag, Nek2, Idh3a, Whrn, Cacna2d4, Hars2, Klhl7, Pcdh15, Cln3, Best1, Tmem216,
Ush1c, Exosc2, Ttc8, mt-Atp6, Hgsnat, Pnpla7, Abhd12, Espn, Saxo6, Sema4a, Ift140, Ahr, Cnnm4, Rpgrip1l, D630045J12Rik, Pigt, Pdzd7, Mak, Arl3, Fam161a, Vwa8, Impg2, Reep6, Pnpla6, Prcd,
Cc2d2a, Cdh23, Kiz, Spata7, Prom1, Pcare, Arsg, Prpf6, Agbl5, Guca1a, Flvcr1, Ttll5, Alms1, Rom1, Ush1g

Identifier: DOID:10584
Synonyms: pericentral pigmentary retinopathy; pigmentary retinopathies; pigmentary retinopathy; RP; tapetoretinal degeneration; tapetoretinal degenerations
Parent terms: is a retinal degeneration; is a fundus dystrophy; is a Hereditary Eye Diseases
Child terms with annotated genes: Usher syndrome (15); Alstrom syndrome (1); retinitis pigmentosa 107 (1); retinitis pigmentosa 108 (1); isolated microphthalmia 5 (2); retinitis pigmentosa 76 (1); retinitis pigmentosa 96 (1); retinitis pigmentosa 93 (1); retinitis pigmentosa 91 (2); retinitis pigmentosa 92 (1); retinitis pigmentosa 79 (1); retinitis pigmentosa 98 (1); retinitis pigmentosa 97 (1); retinitis pigmentosa 80 (1); retinitis pigmentosa 78 (1); retinitis pigmentosa 99 (1); retinopathy-sensory neuropathy syndrome (1); Senior-Loken syndrome 4 (1); retinitis pigmentosa 100 (1); retinitis pigmentosa 101 (1); early-childhood-onset neurodegeneration with retinitis pigmentosa, sensorineural hearing loss, and demyelinating peripheral neuropathy (1); multiple congenital anomalies-hypotonia-seizures syndrome 3 (1); PHARC syndrome (1); retinitis pigmentosa 81 (1); cone-rod dystrophy 14 (1); retinitis pigmentosa 77 (1); retinal cone dystrophy 4 (1); short stature, hearing loss, retinitis pigmentosa, and distinctive facies (1); short-rib thoracic dysplasia 9 with or without polydactyly (1); Leber congenital amaurosis 14 (1); Leber congenital amaurosis 3 (1); retinitis pigmentosa 59 (1); retinitis pigmentosa 20 (1); retinitis pigmentosa 19 (1); retinitis pigmentosa 32 (1); retinitis pigmentosa 18 (1); retinitis pigmentosa 35 (1); retinitis pigmentosa 12 (2); retinitis pigmentosa 67 (1); retinitis pigmentosa 39 (1); retinitis pigmentosa 75 (1); retinitis pigmentosa 58 (1); retinitis pigmentosa 71 (1); retinitis pigmentosa 54 (1); retinitis pigmentosa 28 (1); retinitis pigmentosa 33 (1); retinitis pigmentosa 38 (1); retinitis pigmentosa 26 (1); retinitis pigmentosa 47 (1); retinitis pigmentosa 55 (1); retinitis pigmentosa 56 (1); retinitis pigmentosa 4 (2); retinitis pigmentosa 61 (1); retinitis pigmentosa 68 (1); retinitis pigmentosa 40 (1); retinitis pigmentosa 41 (1); retinitis pigmentosa 49 (2); retinitis pigmentosa 43 (1); retinitis pigmentosa 62 (1); retinitis pigmentosa 14 (1)
